Organism: Homo sapiens
Source: DisGeNET, all sources
Class: Disease or Syndrome

Score 0.1 to 0.3 (18):
EXT2 PTPN11 AKT1 ACAN ATP7A COL2A1 COL11A2 EXT1 IDH1 IDH2 LMX1B PTEN RAD21 SHOX EXOC6B PHF21A ALX4 B3GALT6

Score below 0.1, mostly text-mined (19):
TRPS1, ARR3, CASR, CD59, COL4A5, COL12A1, CXADR, DCN, EXTL3, HSPG2, LRP5, PRKAR1A, SPG7, TCF7L2, NR1I3, TRIM13, HPSE, KAT6B, CXADRP1

Disease: Exostoses
UMLS: C1442903
